Organism: Mus musculus
Source: miEAA, miRBase Seed family mature

microRNAs (1):
- mmu-miR-3094-3p

microRNA set: CUUUAAA
